Organism: Homo sapiens
Source: MSigDB 2026.2.Hs, GO biological process

Members (45):
- NMNAT2 (nicotinamide nucleotide adenylyltransferase 2)
- NMNAT1 (nicotinamide nucleotide adenylyltransferase 1)
- SLC22A13 (solute carrier family 22 member 13)
- NAPRT (nicotinate phosphoribosyltransferase)
- FPGT (fucose-1-phosphate guanylyltransferase)
- UPP2 (uridine phosphorylase 2)
- AMPD3 (adenosine monophosphate deaminase 3)
- PGM2 (phosphoglucomutase 2)
- AMPD1 (adenosine monophosphate deaminase 1)
- DNPH1 (2'-deoxynucleoside 5'-phosphate N-hydrolase 1)
- TK2 (thymidine kinase 2)
- PNP (purine nucleoside phosphorylase)
- CDA (cytidine deaminase)
- NMNAT3 (nicotinamide nucleotide adenylyltransferase 3)
- ADSL (adenylosuccinate lyase)
- DCTD (dCMP deaminase)
- MRI1 (methylthioribose-1-phosphate isomerase 1)
- ADSS1 (adenylosuccinate synthase 1)
- HPRT1 (hypoxanthine phosphoribosyltransferase 1)
- NME6 (NME/NM23 nucleoside diphosphate kinase 6)
- PRTFDC1 (phosphoribosyl transferase domain containing 1)
- AMPD2 (adenosine monophosphate deaminase 2)
- ADA (adenosine deaminase)
- BHMT2 (betaine--homocysteine S-methyltransferase 2)
- UCKL1 (uridine-cytidine kinase 1 like 1)
- UPP1 (uridine phosphorylase 1)
- NAMPT (nicotinamide phosphoribosyltransferase)
- FUOM (fucose mutarotase)
- UCK1 (uridine-cytidine kinase 1)
- ADK (adenosine kinase)
- TPK1 (thiamin pyrophosphokinase 1)
- NIT2 (nitrilase family member 2)
- DGUOK (deoxyguanosine kinase)
- NMRK2 (nicotinamide riboside kinase 2)
- PDXK (pyridoxal kinase)
- FCSK (fucose kinase)
- UCK2 (uridine-cytidine kinase 2)
- MTR (5-methyltetrahydrofolate-homocysteine methyltransferase)
- TK1 (thymidine kinase 1)
- NADSYN1 (NAD synthetase 1)
- APRT (adenine phosphoribosyltransferase)
- BHMT (betaine--homocysteine S-methyltransferase)
- QNG1 (Q-nucleotide N-glycosylase 1)
- SLC35C1 (solute carrier family 35 member C1)
- DCK (deoxycytidine kinase)

Gene set: GOBP_METABOLIC_COMPOUND_SALVAGE
metabolic compound salvage
Exact source: GO:0043094
